regulation of release of sequestered calcium ion into cytosol by sarcoplasmic reticulum (GO:0010880)
Homo sapiens, miEAA, GO Annotations mature

microRNAs (2):
- hsa-miR-93-5p
- hsa-miR-1-3p
